# PMC6331438-Data Sheet 1.docx-1-The Down-Regulated Genes Predicted To Encode Secretory-Blood Proteins 2

Organism: Homo sapiens
Source: Enrichr library Rummagene signatures
Set type: gene sets mined from supplementary tables of open-access papers
Resource: https://rummagene.com/

Labelled down (179):
PIP5K1B, TUBB, DDX28, ENC1, PTPN3, NUDT21, PHYHIP, PPP4R4, ACOT7, GLRX3, DRP2, CXADR, PAM, GFPT1, P2RX5, AGK, GALNT17, BABAM2, MCAT, PREPL, SLC27A4, VPS26B, PIGX, NDRG4, CAMK2D,
PLK2, GLS, AGPAT1, IGFBPL1, DYNC2LI1, TUBB3, POLR3C, CDC40, ADAM22, VPS53, NTNG1, CYRIB, FBLN7, SLITRK1, FXYD6P3, FSTL5, AZIN1, C1QTNF4, SCRN3, BEND5, POMGNT2, GRHL1, MAD2L1BP, FHL2, KCNS2,
TUBA3D, TPRG1L, PTCD2, PSMB7, MAPK8, AP2M1, MTX2, IGSF21, GALNTL5, CCNC, TUBB4B, ASNS, CADM3, RAD1, HAPLN1, STXBP5L, EPCAM, CNKSR2, NPTX2, TUBA1B, RWDD2B, F12, GALNT11, PDE1A, ACTR1A,
MANEAL, ANXA6, ST3GAL2, FARSB, VLDLR, TDRKH, PCSK1, STAMBPL1, YRDC, GDPD1, CAND1, COPG2, RBP4, CROT, PTPRN, ACTN2, DUSP2, ACTR10, MAPK9, ACSL6, ACTL6B, SLF1, INPP4A, CLIP3, STXBP1,
DPCD, LRRTM1, NPTX1, PPID, COG1, REPS2, SHANK2, SERPINF1, SLC25A14, PRKCB, DHRS11, CDC23, IGF1, EEF1A2, PPP2R1A, SEMA4F, NT5DC3, TBC1D9, ATXN10, CA11, RFC3, MAPK10, MARCHF4, FXYD6, LRPPRC,
GSS, MDP1, PDP1, NDUFAF6, TUBA4A, COPS3, DGKB, AAGAB, OXCT1, GLT1D1, TOR1A, CYP4X1, ACVR2A, PPM1L, PPP2R2C, SLC27A2, TUBG1, WNT10B, CYP26B1, TOLLIP, SHROOM2, SHISA9, GFRA2, KCNJ6, SUCLA2,
SLITRK5, SLC25A12, APLP2, ASPHD2, B4GALNT1, TMEM59L, ATAD1, STAU2, PREP, HMGCS1, PPP3CB, ALAS1, SLC25A27, TUBA3C, RPS6KA6, CIAPIN1, STXBP5, CCNA1, BCKDK, PTK2B, BDNF, RSPO2, BCAT1, TTPAL, MAPK1,
PPP2R2B, RTCA, EPDR1, DDX25

Study: PMC6331438
